Organism: Pseudomonas aeruginosa PAO1
Source: iModulonDB, dataset precise411
Method: independent component analysis of an RNA expression compendium
Expression variance explained: 0.19%

Member genes:
- PA3281: hypothetical protein [Function unknown]
- PA3282: hypothetical protein [Function unknown]
- PA3283: hypothetical protein [Function unknown]
- PA3284: hypothetical protein

iModulon: RiPP iModulon
Function: RiPP like gene cluster (Hypochlorite sensing)
Category: Biosynthetic Gene Cluster
